# ZNF598 (zinc finger protein 598, E3 ubiquitin ligase)

Organism: Homo sapiens
Source: ChEA3 tissue library, all tissues
Content: genes co-expressed with the factor in samples of this tissue

Co-expressed genes (300):
U2AF2, KHSRP, PTBP1, IRAK1, ATXN2L, MYBBP1A, SCAF1, MAZ, CLUH, MTA1, INTS1, SF3A2, CAPN15, NELFB, UPF1, CARM1, SCRIB, DDX54, FBXL19, REXO1, TMEM259, TRIM28, PPP6R1, FBRSL1, ATAD3A,
VARS1, PRRC2A, PRPF19, DUS1L, NACC1, ZNF777, CHERP, HNRNPUL1, ERF, LONP1, KLF16, ANAPC2, EIF3B, SLC4A2, STRN4, ZNF865, DHX37, EEF2, CENPB, PIEZO1, PES1, SENP3, RAVER1, TAOK2, MOGS,
ZNF768, DCAF15, CSNK1G2, GNB2, AP3D1, FBXL6, KDM5C, POLRMT, FBRS, TRAF7, HNRNPL, LMNB2, AKT1S1, GATAD2A, PPP1R14B, SLC2A4RG, EIF4G1, AKT1, HCFC1, SMPD4, CNOT3, SMG5, SETD1A, DVL1, H2AX,
PHRF1, HDGF, RAB35, SBF1, SART1, BAG6, GCN1, RNF40, NCLN, PRKCSH, SLC1A5, RANGAP1, INPPL1, SYMPK, RPUSD1, ZNF787, LRRC59, DAZAP1, GIPC1, PCNX3, DNM2, REPIN1, SRM, SPINDOC, CIZ1,
INO80E, TMEM250, APH1A, PRR12, OGFR, SZRD1, NCOR2, E2F1, POLD1, SF1, SNRNP70, UBE2M, XAB2, SMARCD2, CDC37, PSMD3, ANKRD52, CLASRP, RPS2, INCENP, HIRA, NOC2L, ATP13A1, PKN1, UBE2S,
TCF3, IRF2BP1, THOP1, MBD3, TOMM40, SSRP1, RHOT2, ZMYND19, WIZ, HNRNPAB, CIC, ALYREF, SDF4, GANAB, WDR81, RPS2P5, RPS6KA4, NME2, BTBD2, NDOR1, POM121, CAD, TCOF1, CEP170B, SEPTIN9,
ARFGAP1, AXIN1, GTF3C1, ILF3, MLLT1, SRRT, MYBL2, INF2, ADAM15, CPSF1, NEURL4, ACTN4, STUB1, RPL28, B4GALT2, ZNF316, CCAR2, SUPT5H, PKD1P1, CTDNEP1, MGAT4B, MTA2, TTLL12, MRPL4, SLC25A10,
YBX1, RNF126, MAP2K2, PTPN23, CHTF18, GSK3A, UBTF, PPAN, TRABD, ENTR1, PPP1R12C, ESRRA, KMT2B, ZDHHC8, KIAA2013, WDR5, HSF1, ZNF282, TELO2, MEN1, KLHL17, GAK, TNRC18, RBM42, USF2,
MAFK, PTGES2, STK11, PABPC4, SUPT6H, CLCN7, PKMYT1, SBNO2, CDT1, RFNG, RPL8, CAPNS1, FLII, LRFN4, EIF5A, SEC61A1, UBQLN4, RAI1, SLC27A4, DOT1L, PYCR2, MAPKAPK2, MAFG, PTPA, TAF1C,
RNF187, LRRC45, SLC7A1, ATXN7L3, SEC16A, BAHD1, SRCAP, NUP210, ZC3H7B, BCAR1, TAF15, SNAPC4, GTPBP6, ZNF205, SF3A1, MRPL12, HGS, BAX, NOP9, IPO4, CLPTM1, CCDC86, TBC1D10B, EEF1D, PLXNB2,
MINK1, PPAN-P2RY11, TRMT61A, TRAP1, LMF2, ATF4, AP1B1, RPL7A, CDC34, EML3, NR2F6, ZDHHC5, SH3GLB2, CDC42EP1, RCC2, ADRM1, UBA1, SNRPA, BLTP2, SLC52A2, SCYL1, ACIN1, PRPF8, CDK16, NOP14,
MAP2K7, EIF4H, FUS, RCC1, RP11-958N24.1, USP19, CTB-50L17.10, SACK1H, MED25, PELP1, MCM2, TBC1D9B, DAPK3, HDAC7, IMPDH1, CHPF2, ZMIZ2, H1-10, BSG, RUSF1, TRIP6, BCL9L, FASTK, CRTC2, NOL6
